Disease: primary ciliary dyskinesia 21
Species: Mus musculus
Database: Alliance of Genome Resources disease annotations
Description: A primary ciliary dyskinesia that is characterized by autosomal recessive inheritance with a missing Nexin link, infantile onset of chronic sinopulmonary infections, and has material basis in homozygous mutation in the DRC1 gene on chromosome 2p23.
Identifier: DOID:0110596
Synonyms: CILD21; primary ciliary dyskinesia 21 without situs inversus
Parent terms: is a primary ciliary dyskinesia
Evidence codes: IEA electronic annotation; TAS traceable author statement

Associated genes (1):
- Drc1 (dynein regulatory complex subunit 1): implicated, TAS (Drc1<b2b1654Clo>); TAS (Drc1<b2b2237Clo>) | implicated via orthology, IEA based on DRC1 (Hsa)
